Organism: Homo sapiens
Source: Harmonizome dataset InterPro Predicted Protein Domain Annotations
Set type: protein domain
Association: protein-protein domain associations by sequence similarity to domain signatures
Measurement: association by computational motif search

Genes (13):
- DKC1 (dyskerin pseudouridine synthase 1)
- PUS1 (pseudouridine synthase 1)
- PUS10 (pseudouridine synthase 10)
- PUS3 (pseudouridine synthase 3)
- PUS7 (pseudouridine synthase 7)
- PUS7L (pseudouridine synthase 7 like)
- PUSL1 (pseudouridine synthase like 1)
- RPUSD1 (RNA pseudouridine synthase domain containing 1)
- RPUSD2 (RNA pseudouridine synthase domain containing 2)
- RPUSD3 (RNA pseudouridine synthase D3)
- RPUSD4 (RNA pseudouridine synthase D4)
- TRUB1 (TruB pseudouridine synthase family member 1)
- TRUB2 (TruB pseudouridine synthase family member 2)

Set: Pseudouridine synthase, catalytic domain
Link: https://www.ebi.ac.uk/interpro/entry/IPR020103
